Disease: HYPOPLASTIC LEFT HEART SYNDROME 1
Species: Homo sapiens
Database: DisGeNET, all sources
UMLS: C4551854
Class: Disease or Syndrome

Score 0.3 or more (1):
GJA1

Score 0.1 to 0.3 (7):
- ENSA (endosulfine alpha)
- MGAT4A (alpha-1,3-mannosyl-glycoprotein 4-beta-N-acetylglucosaminyltransferase A)
- MYH7B (myosin heavy chain 7B)
- PKD1L2 (polycystin 1 like 2 (gene/pseudogene))
- SYNPR (synaptoporin)
- HULC (hepatocellular carcinoma up-regulated long non-coding RNA)
- C16orf95 (chromosome 16 open reading frame 95)

Score below 0.1, mostly text-mined (29):
NOTCH1, NKX2-5, HAND1, MYH6, PCDHA9, SAP130, ADCY5, ADRB1, APOE, CAMK4, CAMK2G, ELN, ERBB4, ETS1, FGFR1, FXN, MYH7, PLN, TBX1, TAFAZZIN, TNNT2, HDAC9, RBFOX2, CHDH, MCTP2,
ACSS2, PCDHA13, MIR486-1, DEL18P
